# fast-twitch skeletal muscle fiber contraction

Organism: Rattus norvegicus
Source: Gene Ontology annotations
Aspect: biological process
Evidence codes: IBA biological aspect of ancestor; ISO sequence orthology

A process in which force is generated within fast-twitch skeletal muscle tissue, resulting in a change in muscle geometry. Force generation involves a chemo-mechanical energy conversion step that is carried out by the actin/myosin complex activity, which generates force through ATP hydrolysis. The fast-twitch skeletal muscle is characterized by fast time parameters, high force development and fatiguability.

Genes annotated directly (1):
- Synm (synemin): acts upstream of or within, ISO | involved in, IBA

Identifier: GO:0031443
Synonyms: fast-twitch skeletal fiber contraction; fast-twitch skeletal fibre contraction; fast-twitch skeletal muscle fibre contraction; fast-twitch skeletal myofiber contraction; fast-twitch skeletal myofibre contraction
Parent terms: is a twitch skeletal muscle contraction
